Organism: Mus musculus
Source: MSigDB 2026.2.Mm, Mammalian Phenotype Ontology

Members (7):
Akr1c18 Antxr2 Gadd45a Kalrn Kcnn3 Pla2g4a Ptgfr

Set: MP_PARTURITION_FAILURE
the process of labor and delivery in female animals does not initiate or complete
Exact source: MP:0012010
